Organism: Mus musculus
Source: miEAA, GO Annotations indirect mature

microRNAs (9):
mmu-miR-466b-5p, mmu-miR-466c-5p, mmu-miR-568, mmu-miR-544-3p, mmu-miR-122-5p, mmu-miR-511-3p, mmu-miR-876-5p, mmu-miR-1904, mmu-miR-466o-5p

microRNA set: regulation of iron ion transport (GO:0034756)
